increased viability upon nitrogen starvation
Schizosaccharomyces pombe, PomBase single-locus phenotype annotations

A cell population phenotype in which a larger than normal proportion of cells in the population remains viable when cells the population are subject to nitrogen starvation.

Identifier: FYPO:0004344
Synonyms: increased cell population viability upon nitrogen starvation; increased viability during nitrogen starvation; increased viability upon nitrogen depletion; increased viability upon nitrogen deprivation
Parent terms: is a cell population viability

Genes whose perturbation gives this phenotype (55):
- abp2 (ARS-binding protein Abp2): abp2delta (deletion, cell growth assay) PMID:25452419
- apl1 (AP-2 adaptor complex subunit Apl1): apl1delta (deletion, cell growth assay) PMID:25452419
- apl3 (AP-2 adaptor complex subunit Alp3): apl3delta (deletion, cell growth assay) PMID:25452419
- aps2 (AP-2 adaptor complex subunit Aps2): aps2delta (deletion, cell growth assay) PMID:25452419
- clg1 (cyclin Clg1): clg1delta (deletion, cell growth assay) PMID:25452419
- clr4 (histone lysine H3-K9 methyltransferase (Suv39) Clr4): clr4delta (deletion, cell growth assay) PMID:25452419
- cmb1 (cytosine-mismatch-binding protein 1): cmb1delta (deletion, cell growth assay) PMID:25452419
- cmk2 (MAPK-activated protein kinase Cmk2): cmk2delta (deletion, cell growth assay) PMID:25452419
- dad2 (DASH complex subunit Dad2): dad2delta (deletion, cell growth assay) PMID:25452419
- dfg502 (mannan endo-1,6-alpha-mannosidase): dfg502delta (deletion, cell growth assay) PMID:25452419
- duc1 (protein duc1): duc1delta (deletion, cell growth assay) PMID:25452419
- frp2 (ferric-chelate reductase Frp2): frp2delta (deletion, cell growth assay) PMID:25452419
- ftp105 (Ubp5 interacting protein Ftp10): hid1delta (deletion, cell growth assay) PMID:25452419
- git3 (G-protein-coupled receptor Git3): git3delta (deletion, cell growth assay) PMID:25452419
- gpx1 (H2O2 scavenger glutathione peroxidase Gpx1): gpx1delta (deletion, cell growth assay) PMID:25452419
- gsk3 (serine/threonine protein kinase Gsk3): gsk3delta (deletion, cell growth assay) PMID:25452419
- gyp3 (GTPase-activating protein Gyp3): gyp3delta (deletion, cell growth assay) PMID:25452419
- hht1 (histone H3 h3.1): hht1delta (deletion, cell growth assay) PMID:25452419
- hsp3103 (ThiJ domain protein, glyoxylase III): hsp3103delta (deletion, cell growth assay) PMID:25452419
- hva22 (ER membrane organization protein, HVA22/TB2/DP1 family protein): hva22delta (deletion, cell growth assay) PMID:25452419
- mni1 (protein mni1): mni1delta (deletion, cell growth assay) PMID:25452419
- mrc1 (claspin): mrc1delta (deletion, cell growth assay) PMID:25452419
- msh3 (DNA mismatch repair protein): msh3delta (deletion, cell growth assay) PMID:25452419
- mts4 (proteasome regulatory particle base subunit RPN1): ptp1-1 (amino_acid_mutation, Not assayed or wild type, cell growth assay) PMID:41068765
- mug161 (CwfJ family splicing factor mug161): mug161delta (deletion, cell growth assay) PMID:25452419
- ncs1 (calcium-binding protein): ncs1delta (deletion, cell growth assay) PMID:25452419
- osr1 (dehydrogenase): osr1delta (deletion, cell growth assay) PMID:25452419
- pek1 (MAP kinase kinase Pek1): pek1delta (deletion, cell growth assay) PMID:25452419
- pfl8 (glycoprotein): pfl8delta (deletion, cell growth assay) PMID:25452419
- pka1 (cAMP-dependent protein kinase catalytic subunit Pka1): pka1delta (deletion, cell growth assay) PMID:25452419
- plb1 (lysophospholipase 1): plb1delta (deletion, cell growth assay) PMID:25452419
- pnc1 (nicotinamidase Pnc1): pnc1delta (deletion, cell growth assay) PMID:25452419
- ppk16 (serine/threonine protein kinase Ppk16): ppk16delta (deletion, cell growth assay) PMID:25452419
- prt2 (ncRNA): prt2delta (deletion, cell growth assay) PMID:25452419
- rho2 (Rho family GTPase Rho2): rho2delta (deletion, cell growth assay) PMID:25452419
- sds23 (protein sds23): sds23delta (deletion, cell growth assay) PMID:25452419
- set9 (histone lysine H4-K20 methyltransferase Set9): set9delta (deletion, cell growth assay) PMID:25452419
- spo4 (serine/threonine protein kinase (DDK family) Spo4): spo4delta (deletion, cell growth assay) PMID:25452419
- SPOM_SPAC23D3.03C (GTPase-activating protein): SPAC23D3.03cdelta (deletion, cell growth assay) PMID:25452419
- SPOM_SPAC8E11.05C (uncharacterized protein): laa2delta (deletion, cell growth assay) PMID:25452419
- SPOM_SPBC14C8.15 (triglyceride lipase-cholesterol esterase): SPBC14C8.15delta (deletion, cell growth assay) PMID:25452419
- SPOM_SPBC18H10.18C (uncharacterized protein): SPBC18H10.18cdelta (deletion, cell growth assay) PMID:25452419
- SPOM_SPBC1921.04C (uncharacterized protein): SPBC1921.04cdelta (deletion, cell growth assay) PMID:25452419
- SPOM_SPBC4B4.12C (uncharacterized protein): SPBC4B4.12cdelta (deletion, cell growth assay) PMID:25452419
- SPOM_SPCC306.11 (uncharacterized protein): SPCC306.11delta (deletion, cell growth assay) PMID:25452419
- SPOM_SPCC320.03 (transcription factor): rgt1delta (deletion, cell growth assay) PMID:25452419
- SPOM_SPCC594.02C (uncharacterized protein): SPCC594.02cdelta (deletion, cell growth assay) PMID:25452419
- SPOM_SPCC794.03 (thiamine transporter): SPCC794.03delta (deletion, cell growth assay) PMID:25452419
- tfs1 (transcription elongation factor Tfs1): tfs1delta (deletion, cell growth assay) PMID:25452419
- tif213 (translation initiation factor eIF2 gamma subunit tif213): tif213delta (deletion, cell growth assay) PMID:25452419
- tps3 (alpha,alpha-trehalose-phosphate synthase): tps3delta (deletion, cell growth assay) PMID:25452419
- tyw1 (wybutosine biosynthesis protein Tyw1): tyw1delta (deletion, cell growth assay) PMID:25452419
- ubp5 (ubiquitin hydrolase Ubp5): ubp5delta (deletion, cell growth assay) PMID:25452419
- vps66 (acyltransferase): vps66delta (deletion, cell growth assay) PMID:25452419
- vta1 (Vts1 family protein): vta1delta (deletion, cell growth assay) PMID:25452419
